# nicotinic acid riboside hydrolase activity

Organism: Schizosaccharomyces pombe
Source: Gene Ontology annotations
Aspect: molecular function
Evidence codes: ISO sequence orthology

Catalysis of the reaction: nicotinic acid riboside + H2O = nicotinic acid + D-ribose.

Genes annotated directly (2):
- urh2 (uridine ribohydrolase): enables, ISO
- urh1 (uridine ribohydrolase): enables, ISO

Identifier: GO:0070636
Synonyms: D-ribosylnicotinate hydrolase activity; D-ribosylnicotinic acid hydrolase activity; nicotinate ribonucleoside hydrolase activity; nicotinate riboside hydrolase activity; nicotinic acid ribonucleoside hydrolase activity
Parent terms: is a hydrolase activity, hydrolyzing N-glycosyl compounds
